Organism: Rattus norvegicus (genes given as human orthologs)
Source: Harmonizome dataset MoTrPAC Rat Endurance Exercise Training
Set type: tissue sample
Association: gene-tissue sample association by differential expression of gene across tissue samples
Measurement: gene expression by RNA-seq

High expression (81):
ACTN3, TKFC, CYP2E1, P3H4, MYH1, LBX1, TPPP3, MYH3, KLF13, TNNC2, AQP4, MYBPC1, MYL11, SYTL5, MTCH1, SLC22A3, SCN4A, KRT14, LILRB3, RYR1, AGBL1, TNNT3, MYLK2, RFX2, IRF6,
TNNI2, CEBPB, RPL15, MB, AMPD1, SMTNL1, CECR2, TP53I11, ITGB6, SLC25A33, MYOZ1, MYLK4, IVNS1ABP, CLCN2, SEMA6B, BARX2, TBX15, FMO1, PNPLA7, RPL41, FKBP5, KCNQ5, TOB2, ZFP91, KCNC4,
SCN4B, TRIT1, MYL1, POPDC3, RABEP2, RPS20, NEB, MAOB, CACNA1S, RPS4Y2, HSD17B10, TMEM119, TP63, RPL36, ADAMTS16, FHL3, BNIP3, CBS, CACNG1, ADORA2A, RND1, CD55, TNFAIP2, TMOD4, CAPN3,
RPS2, LINGO4, UGP2, SPSB1, SGCG, USF3

Set: t99-vena-cava_consensus
